GO term: hypoxanthine catabolic process
Species: Bos taurus
Database: Gene Ontology annotations
Description: The chemical reactions and pathways resulting in the breakdown of hypoxanthine, 6-hydroxy purine, an intermediate in the degradation of adenylate. Its ribonucleoside is known as inosine and its ribonucleotide as inosinate.
Identifier: GO:0009114
Synonyms: hypoxanthine breakdown; hypoxanthine catabolism; hypoxanthine degradation
Parent terms: is a purine nucleobase catabolic process; is a hypoxanthine metabolic process
Aspect: biological process
Evidence codes: IEA electronic annotation

Genes annotated directly (1):
- URAD (ureidoimidazoline (2-oxo-4-hydroxy-4-carboxy-5-) decarboxylase): involved in, IEA
